Organism: Homo sapiens
Source: Enrichr library Jensen DISEASES
Set type: genes associated with a disease
Resource: http://diseases.jensenlab.org/

Genes (51):
- DNM2 (dynamin 2)
- DYNC1H1 (dynein cytoplasmic 1 heavy chain 1)
- RAB7A (RAB7A, member RAS oncogene family)
- VCP (valosin containing protein)
- HSPB8 (heat shock protein family B (small) member 8)
- COX6A1 (cytochrome c oxidase subunit 6A1)
- IGHMBP2 (immunoglobulin mu DNA binding protein 2)
- MTMR2 (myotubularin related protein 2)
- LITAF (lipopolysaccharide induced TNF factor)
- SBF1 (SET binding factor 1)
- HK1 (hexokinase 1)
- NAGLU (N-acetyl-alpha-glucosaminidase)
- LRSAM1 (leucine rich repeat and sterile alpha motif containing 1)
- SPG11 (SPG11 vesicle trafficking associated, spatacsin)
- PDK3 (pyruvate dehydrogenase kinase 3)
- INF2 (inverted formin 2)
- MORC2 (MORC family CW-type zinc finger 2)
- SH3TC2 (SH3 domain and tetratricopeptide repeats 2)
- TRPV4 (transient receptor potential cation channel subfamily V member 4)
- PMP22 (peripheral myelin protein 22)
- MPZ (myelin protein zero)
- FBLN5 (fibulin 5)
- SLC25A46 (solute carrier family 25 member 46)
- AIFM1 (apoptosis inducing factor mitochondria associated 1)
- YARS1 (tyrosyl-tRNA synthetase 1)
- HSPB1 (heat shock protein family B (small) member 1)
- FIG4 (FIG4 phosphoinositide 5-phosphatase)
- KARS1 (lysyl-tRNA synthetase 1)
- BSCL2 (BSCL2 lipid droplet biogenesis associated, seipin)
- EGR2 (early growth response 2)
- GARS1 (glycyl-tRNA synthetase 1)
- PLEKHG5 (pleckstrin homology and RhoGEF domain containing G5)
- PRX (periaxin)
- PRPS1 (phosphoribosyl pyrophosphate synthetase 1)
- GDAP1 (ganglioside induced differentiation associated protein 1)
- LMNA (lamin A/C)
- SBF2 (SET binding factor 2)
- SURF1 (SURF1 cytochrome c oxidase assembly factor)
- FGD4 (FYVE, RhoGEF and PH domain containing 4)
- DHTKD1 (dehydrogenase E1 and transketolase domain containing 1)
- KIF1B (kinesin family member 1B)
- TRIM2 (tripartite motif containing 2)
- AARS1 (alanyl-tRNA synthetase 1)
- NDRG1 (N-myc downstream regulated 1)
- MED25 (mediator complex subunit 25)
- MARS1 (methionyl-tRNA synthetase 1)
- GJB1 (gap junction protein beta 1)
- GNB4 (G protein subunit beta 4)
- NEFH (neurofilament heavy chain)
- HARS1 (histidyl-tRNA synthetase 1)
- MFN2 (mitofusin 2)

Set: Charcot-Marie-Tooth disease
